MAPK14
Homo sapiens, miEAA, miRTarBase mature

microRNAs (88):
hsa-miR-4715-3p, hsa-miR-643, hsa-miR-200a-3p, hsa-miR-642a-5p, hsa-miR-3152-5p, hsa-miR-548aw, hsa-miR-155-5p, hsa-miR-4482-3p, hsa-miR-6759-3p, hsa-miR-764, hsa-miR-6831-3p, hsa-miR-4719, hsa-miR-4279, hsa-miR-518a-5p, hsa-miR-124-3p, hsa-miR-579-3p, hsa-miR-6773-3p, hsa-miR-527, hsa-miR-125a-5p, hsa-miR-1267, hsa-miR-4775, hsa-miR-4524a-3p, hsa-miR-1250-3p, hsa-miR-27a-3p, hsa-miR-214-3p,
hsa-miR-4735-5p, hsa-miR-19a-3p, hsa-miR-34b-3p, hsa-miR-590-3p, hsa-miR-6892-3p, hsa-miR-4287, hsa-miR-1183, hsa-miR-153-5p, hsa-miR-6836-3p, hsa-miR-125b-5p, hsa-miR-4294, hsa-miR-5696, hsa-miR-129-5p, hsa-miR-125a-3p, hsa-miR-6820-3p, hsa-miR-205-5p, hsa-miR-335-3p, hsa-miR-4469, hsa-miR-4685-3p, hsa-miR-513b-5p, hsa-miR-24-3p, hsa-miR-664b-3p, hsa-miR-6501-5p, hsa-miR-2682-3p, hsa-miR-6867-3p,
hsa-miR-585-5p, hsa-miR-3164, hsa-miR-19b-3p, hsa-miR-4774-3p, hsa-miR-4712-3p, hsa-miR-4762-5p, hsa-miR-2276-5p, hsa-miR-4680-5p, hsa-miR-7159-3p, hsa-miR-548e-5p, hsa-miR-4252, hsa-miR-367-5p, hsa-miR-1234-3p, hsa-miR-3137, hsa-miR-186-3p, hsa-miR-7113-3p, hsa-miR-668-3p, hsa-miR-6781-3p, hsa-miR-215-3p, hsa-miR-181a-2-3p, hsa-miR-7107-5p, hsa-miR-17-5p, hsa-miR-6757-3p, hsa-miR-629-3p, hsa-miR-8055,
hsa-miR-6760-3p, hsa-miR-4524b-3p, hsa-miR-199a-3p, hsa-miR-128-3p, hsa-miR-3064-3p, hsa-miR-6864-3p, hsa-miR-1208, hsa-miR-4423-5p, hsa-miR-3672, hsa-miR-744-3p, hsa-miR-106a-5p, hsa-miR-141-3p, hsa-miR-4454
